Kidney - Cortex Male 50-59
Homo sapiens, Enrichr library GTEx Tissues V8 2023

Set type: genes expressed above or below average in a tissue or tissue sample
Resource: https://gtexportal.org/home/

Up-regulated or higher (100):
- ACMSD (aminocarboxymuconate semialdehyde decarboxylase)
- ACY1 (aminoacylase 1)
- ACY3 (aminoacylase 3)
- AGMAT (agmatinase (putative))
- AGXT2 (alanine--glyoxylate aminotransferase 2)
- ALDOB (aldolase, fructose-bisphosphate B)
- AQP2 (aquaporin 2)
- AQP6 (aquaporin 6)
- ATP6V0A4 (ATPase H+ transporting V0 subunit a4)
- ATP6V0D2 (ATPase H+ transporting V0 subunit d2)
- ATP6V1B1 (ATPase H+ transporting V1 subunit B1)
- ATP6V1G3 (ATPase H+ transporting V1 subunit G3)
- BBOX1 (gamma-butyrobetaine hydroxylase 1)
- BKGD (beta-keto-L-gulonate decarboxylase)
- BPHL (biphenyl hydrolase like)
- BSND (barttin CLCNK type accessory subunit beta)
- CDH16 (cadherin 16)
- CLCNKB (chloride voltage-gated channel Kb)
- CLDN16 (claudin 16)
- CLDN2 (claudin 2)
- CLEC18B (C-type lectin domain family 18 member B)
- CLEC18C (C-type lectin domain family 18 member C)
- CRYAA (crystallin alpha A)
- CRYL1 (crystallin lambda 1)
- CUBN (cubilin)
- CYS1 (cystin 1)
- DCDC2 (doublecortin domain containing 2)
- DDC (dopa decarboxylase)
- DHDH (dihydrodiol dehydrogenase)
- DMRT2 (doublesex and mab-3 related transcription factor 2)
- DUSP9 (dual specificity phosphatase 9)
- EMX1 (empty spiracles homeobox 1)
- FMO1 (flavin containing dimethylaniline monoxygenase 1)
- FOXI1 (forkhead box I1)
- FOXI2 (forkhead box I2)
- FXYD2 (FXYD domain containing ion transport regulator 2)
- FXYD4 (FXYD domain containing ion transport regulator 4)
- GGACT (gamma-glutamylamine cyclotransferase)
- GLYAT (glycine-N-acyltransferase)
- HNF1B (HNF1 homeobox B)
- HOGA1 (4-hydroxy-2-oxoglutarate aldolase 1)
- HOXB6 (homeobox B6)
- HOXD8 (homeobox D8)
- KCNJ1 (potassium inwardly rectifying channel subfamily J member 1)
- KCP (kielin cysteine rich BMP regulator)
- KIF12 (kinesin family member 12)
- KL (klotho)
- LY6L (lymphocyte antigen 6 family member L)
- LYG1 (lysozyme g1)
- MCCD1 (mitochondrial coiled-coil domain 1)
- MIOX (myo-inositol oxygenase)
- MSRA (methionine sulfoxide reductase A)
- NAT8 (N-acetyltransferase 8 (putative))
- NPHS1 (NPHS1 adhesion molecule, nephrin)
- NPHS2 (NPHS2 stomatin family member, podocin)
- OGDHL (oxoglutarate dehydrogenase L)
- OR2T10 (olfactory receptor family 2 subfamily T member 10)
- PAX2 (paired box 2)
- PDZK1 (PDZ domain containing 1)
- PDZK1IP1 (PDZK1 interacting protein 1)
- PKHD1 (PKHD1 ciliary IPT domain containing fibrocystin/polyductin)
- PODXL (podocalyxin like)
- PRODH2 (proline dehydrogenase 2)
- PTH1R (parathyroid hormone 1 receptor)
- PTPRO (protein tyrosine phosphatase receptor type O)
- RBP5 (retinol binding protein 5)
- REN (renin)
- RHBG (Rh family B glycoprotein)
- SLC12A1 (solute carrier family 12 member 1)
- SLC12A3 (solute carrier family 12 member 3)
- SLC13A3 (solute carrier family 13 member 3)
- SLC16A4 (solute carrier family 16 member 4)
- SLC17A1 (solute carrier family 17 member 1)
- SLC17A3 (solute carrier family 17 member 3)
- SLC22A11 (solute carrier family 22 member 11)
- SLC22A12 (solute carrier family 22 member 12)
- SLC22A13 (solute carrier family 22 member 13)
- SLC22A2 (solute carrier family 22 member 2)
- SLC22A24 (solute carrier family 22 member 24)
- SLC22A6 (solute carrier family 22 member 6)
- SLC22A8 (solute carrier family 22 member 8)
- SLC34A1 (solute carrier family 34 member 1)
- SLC34A3 (solute carrier family 34 member 3)
- SLC3A1 (solute carrier family 3 member 1)
- SLC47A2 (solute carrier family 47 member 2)
- SLC4A9 (solute carrier family 4 member 9)
- SLC5A10 (solute carrier family 5 member 10)
- SLC5A12 (solute carrier family 5 member 12)
- SLC5A2 (solute carrier family 5 member 2)
- SLC6A13 (solute carrier family 6 member 13)
- SLC7A13 (solute carrier family 7 member 13)
- TINAG (tubulointerstitial nephritis antigen)
- TMEM174 (transmembrane protein 174)
- TMEM207 (transmembrane protein 207)
- TMEM213 (transmembrane protein 213)
- TMEM52B (transmembrane protein 52B)
- TMEM72 (transmembrane protein 72)
- UGT1A9 (UDP glucuronosyltransferase family 1 member A9)
- UGT2B7 (UDP glucuronosyltransferase family 2 member B7)
- UPP2 (uridine phosphorylase 2)
